ZFP64 (ZFP64 zinc finger protein)
Homo sapiens, TransmiR v3, ChIP-seq

Level 1: binding at a predicted promoter (92):
hsa-let-7a-3, hsa-let-7b, hsa-mir-10397, hsa-mir-1200, hsa-mir-12122, hsa-mir-12130, hsa-mir-12136, hsa-mir-1234, hsa-mir-1291, hsa-mir-1292, hsa-mir-138-2, hsa-mir-1469, hsa-mir-206, hsa-mir-2117, hsa-mir-2276, hsa-mir-3134, hsa-mir-3140, hsa-mir-3145, hsa-mir-3161, hsa-mir-3190, hsa-mir-3193, hsa-mir-339, hsa-mir-33a, hsa-mir-3609, hsa-mir-3619,
hsa-mir-365b, hsa-mir-3660, hsa-mir-3939, hsa-mir-4274, hsa-mir-4425, hsa-mir-4449, hsa-mir-4453, hsa-mir-4466, hsa-mir-4486, hsa-mir-4525, hsa-mir-4530, hsa-mir-4632, hsa-mir-4648, hsa-mir-4655, hsa-mir-4672, hsa-mir-4725, hsa-mir-4736, hsa-mir-4737, hsa-mir-4738, hsa-mir-4763, hsa-mir-4768, hsa-mir-4784, hsa-mir-4793, hsa-mir-4797, hsa-mir-4798,
hsa-mir-499a, hsa-mir-5187, hsa-mir-548b, hsa-mir-5582, hsa-mir-5584, hsa-mir-564, hsa-mir-569, hsa-mir-5787, hsa-mir-580, hsa-mir-603, hsa-mir-6076, hsa-mir-6077, hsa-mir-611, hsa-mir-6124, hsa-mir-615, hsa-mir-640, hsa-mir-644a, hsa-mir-651, hsa-mir-6515, hsa-mir-6717, hsa-mir-6734, hsa-mir-6748, hsa-mir-6798, hsa-mir-6810, hsa-mir-6829,
hsa-mir-6831, hsa-mir-6838, hsa-mir-6851, hsa-mir-6866, hsa-mir-6873, hsa-mir-7-3, hsa-mir-7110, hsa-mir-7112, hsa-mir-7162, hsa-mir-766, hsa-mir-7846, hsa-mir-7852, hsa-mir-8089, hsa-mir-9-2, hsa-mir-944, hsa-mir-9500, hsa-mir-9903

Level 2: binding at a promoter supported by high-throughput data (58):
hsa-mir-588, hsa-mir-6849, hsa-mir-3125, hsa-mir-4651, hsa-mir-1322, hsa-mir-6738, hsa-mir-3662, hsa-mir-1233-1, hsa-mir-548ah, hsa-mir-30e, hsa-mir-1233-2, hsa-mir-4730, hsa-mir-589, hsa-mir-544b, hsa-mir-3146, hsa-mir-4666a, hsa-mir-1303, hsa-mir-937, hsa-mir-6878, hsa-mir-6877, hsa-mir-6812, hsa-mir-6884, hsa-mir-548t, hsa-mir-6850, hsa-mir-4781,
hsa-mir-4720, hsa-mir-3192, hsa-mir-4512, hsa-mir-647, hsa-mir-4450, hsa-mir-4663, hsa-mir-3677, hsa-mir-5001, hsa-mir-1914, hsa-mir-3164, hsa-mir-3130-2, hsa-mir-3605, hsa-mir-3135a, hsa-mir-548aq, hsa-mir-4700, hsa-mir-6834, hsa-mir-613, hsa-mir-1236, hsa-mir-1976, hsa-mir-4721, hsa-mir-4658, hsa-mir-939, hsa-mir-4727, hsa-mir-6737, hsa-mir-1288,
hsa-mir-5697, hsa-mir-548bb, hsa-mir-940, hsa-mir-30c-1, hsa-mir-943, hsa-mir-4723, hsa-mir-6075, hsa-mir-4485
